Set: Granulocyte macrophage colony-stimulating factor receptor complex
Species: Homo sapiens
Database: Harmonizome dataset COMPARTMENTS Text-mining Protein Localization Evidence Scores 2025
Description: The heterodimeric receptor for granulocyte macrophage colony-stimulating factor. (Gene Ontology, GO_0030526)
Link: http://amigo.geneontology.org/amigo/term/GO:0030526
Set type: cellular component
Association: protein-cellular component associations from automated text-mining of biomedical literature
Measurement: association by text-mining

Genes (453):
CSF2RA CSF2 CSF2RB IL3 ABCA3 STAT5A STAT5B IL5 SFTPB SPI1 ITGAM JAK2 CSF3R IL5RA ABCG1 IL3RA SFTPC CSF1 ITGAX CSF1R IL6 CD4 IFNG ABCA1 CSF3
RGMA IL4 FLT3LG ITGAE EPOR FLT3 CD8A CD86 IRF8 CCR2 PTPRC TNF CD80 IL1B ADGRF5 IL2 IL10 PSMA7 NKX2-1 LOC124905743 CD40 MATK SLC7A7 FCGR3B CD34
FCGR1A TGFB1 CD19 IL23A CEBPE KITLG FOXF1 IRF5 LY75-CD302 SFTPD KIT JAK1 CD1C IL13 CCR3 LCK CD247 IL6R CD83 FCGR2A STAT3 CCL2 CD69 CD33 JAML
IL9 MRC1 TYK2 TLR4 CD1B IL7 IL7R BATF3 IRF4 CD1D SFTPA1 TLR2 CD1E FCGR2B CD40LG IFNB1 CCR7 PPARG LDLR STAT1 SYK APOE TINAGL1 GATA1 CD28
IL17RA TBX21 FOXP3 IL18 GATA2 SELL CD274 IL22 JAK3 MARS1 CCL5 IL15 EPX AOC3 ICAM1 MPL PIK3CG SIRPA CD68 AKT1 CXCL8 CD207 IL2RG IL17F CXCL10
SOCS1 CXCL12 GATA3 CXCR3 ITGAL CEBPA CLSTN1 LYN SFTPA2 IFNA1 XPR1 PIK3CB PIK3CA IL1A IDO1 THPO APOA1 CD3E TMCC1 CCL17 SCARB1 POTEF RUNX1 FOS SRC
NFKB1 CTLA4 CD276 CISH TNFRSF9 NHERF4 GFI1 ID2 CCL3 CXCR4 PDCD1LG2 SOCS3 CX3CR1 MYD88 MTOR MUC1 CD44 RELB IFNAR2 BACH2 LILRA2 XYLT2 TNFRSF1A CXCL9 IL23R
MERTK MSLN IFNAR1 CCR6 LOC102723996 IL1R1 RSPRY1 HBEGF CCRL2 DOK3 MPO MMP9 TLR3 TLR9 MOG CLEC4C JUN NLRP3 TLR7 FUT4 TNFSF13B CNOT6 BHLHE40 CCL20 IL27RA
ASMTL ICOSLG MARS2 FCER1A GZMB PAM16 NADK2 FBF1 TMEM254 VCAM1 CH25H IL36A CD36 ACKR2 GRAP LIFR SHC1 SLC30A7 ITGB2 THAP10 MAFB SLAMF1 SH2D2A ICOS BTK
TNFRSF18 IL2RA ELANE CD209 CSRP1 CLEC7A LILRB4 EGFR CXCL11 ACE2 GAPDH CEACAM8 STAT6 SCARB2 SIGLEC6 SLC30A4 C5AR1 PRTN3 XG RORC BCL2 LTF CXCL13 IL4R PAX5
CD48 RPSA FN1 MPPE1 LMTK2 CD47 KLF1 DCT TYRP1 CD6 MYC CD200R1 CD2 SLC66A2 IL15RA OCSTAMP MITF CD38 IFNGR1 BCL6 IRF7 CRLF2 GTSF1L CX3CL1 IRF1
ANXA5 IL13RA2 CD24 GDF2 GFI1B MMP8 BCL2L1 CD70 CXCL2 IL33 LIF MC1R BATF2 IRF3 THBD MSR1 MAPK3 IDO2 CCR5 CCL22 STAT2 TNFRSF13B TRAF6 TCF7L2 SLC34A2
HOXB8 PRL EPCAM FCER1G CXCR1 ZNF395 CBL SOCS2 IL11 NGFR NT5E TSLP PIK3C3 RSF1 VSTM4 ACOD1 RPS6KA1 MAPK13 MMP28 CXCL1 ENTPD1 MAFG PTPN11 ETV3 IL24
CENPV CD27 SEPSECS EGR1 ALDH1A2 SLC25A3 CCL4 SUGP1 MAPK12 AURKAIP1 IFNA10 TNFSF10 SSU72 TEK HIF1A KLRB1 TBX4 MAPK11 INS IFIH1 PTGFR KLF4 CD163 AGER MMP24
ZBTB46 HMGCR CD164 OLR1 PPP1R9B SOS1 IFNA2 PLAT LAG3 SREBF2 CHI3L1 TNFSF11 DOCK8 IL10RB CCR1 CCL8 NINJ1 SECISBP2L ABL1 SGK3 PLA2G2D OAS1 CIITA TNFSF13 IL17RC
MS4A1 SPIB FCAR IRAK4 EDNRB PRKCB GZMA IL34 PRSS33 ERBB2 PTGDR2 CCL11 PSCA PDCD1 LARS1 CCL24 CHRNA1 GPIHBP1 FIZ1 IKBKB CASP1 TGIF2LX SIGLEC7 IFNA17 PRLR
SERPINB6 IL26 IFNA16 DPP9 CXCR2 IFNA21 IFNA7 IFNA8 CLEC4A IFNA6 IFNA14 PXDNL PXDN MAPK14 IFNA5 CCL19 CARD9 MMP12 CDPF1 IFNA13 IL19 RASGRP1 NTRK1 ISG15 RNASE3
CD74 RAG1 CXADR IFNA4 RUNX1T1 CXXC1 PLPPR3 CARD8 CCR9 CEBPD IL33R CAV1 TREM2 ZNF35 MEIS1 FGF7 TNFSF18 PKIG DUSP2 GZMK FASN BCL3 CCL7 ZBTB32 RAG2
HVCN1 BMPR2 ANPEP
